Mature neuron, Cerebellum, Medulloblastoma
Mus musculus, CellMarker 2.0

Papers: Single-cell Transcriptomics in Medulloblastoma Reveals Tumor-Initiating Progenitors and Oncogenic Cascades during Tumorigenesis and Relapse. Cancer cell 2019 (PMID 31474569)
Tissue: Cerebellum
Condition: Medulloblastoma

Marker genes (3):
- Neurod1 (neurogenic differentiation 1): experiment (PMID 31474569)
- Rbfox3 (RNA binding protein, fox-1 homolog (C. elegans) 3): experiment (PMID 31474569)
- Tubb3 (tubulin, beta 3 class III): experiment (PMID 31474569)
